Set: melanosome transport (GO:0032402)
Species: Danio rerio
Database: FishEnrichr library GO Biological Process GeneRIF Predicted zscore
Set type: genes predicted for the term from their co-expression with genes already linked to it

Genes (69):
ahi1 atp6v0ca atp6v0cb bbs1 cc2d2a cdc14aa cdkl1 cep290 cep72 cetn4 cfap298 cfap53 chrna6 clstn1 crb1 daw1 dmrt1 dnaaf4 drc4 dzip1l elovl4b foxj1a fscn2b gatd3l gja4
gnb1a gnb5b gsdf hs3st3l ift54 ift56 ift88 irag2 itgb8 kif17 lrp2a map9 mef2d mitfa ndrg1b nme2a oca2 opn1lw1 opn1lw2 opn4.1 pde6c pdha1b piwil2 pmela pmelb
ppp3ca prnpa rbp3 rho sema6d shhb six7 slc24a5 slc2a10 slc45a2 stk36 stra6 sycp1 tp53bp2b tspan36 unc119a1 vamp2 vax1 wnt9a
